Organism: Mus musculus
Source: Gene Ontology annotations
Aspect: biological process
Evidence codes: IEA electronic annotation; IMP mutant phenotype; ISO sequence orthology; ISS sequence or structural similarity

Genes annotated directly (7):
- Mterf1a (mitochondrial transcription termination factor 1a): involved in, ISS; ISO
- Mterf1b (mitochondrial transcription termination factor 1b): involved in, ISO
- Hnrnpa2b1 (heterogeneous nuclear ribonucleoprotein A2/B1): involved in, ISO
- Blm (Bloom syndrome, RecQ like helicase): involved in, IMP (occurs in chromosome, telomeric region; part of DNA replication) PMID:26195664; IEA; ISO
- Wrn (Werner syndrome RecQ like helicase): involved in, IMP (occurs in chromosome, telomeric region; part of DNA replication) PMID:26195664; IEA; ISO
- Hmgb3 (high mobility group box 3): involved in, ISS
- Hmgb1 (high mobility group box 1): acts upstream of or within, ISO | involved in, ISS

GO term: DNA geometric change
The process in which a transformation is induced in the geometry of a DNA double helix, resulting in a change in twist, writhe, or both, but with no change in linking number. Includes the unwinding of double-stranded DNA by helicases.
Identifier: GO:0032392
Parent terms: is a DNA conformation change
